# opioid growth factor receptor activity

Organism: Danio rerio
Source: Gene Ontology annotations
Aspect: molecular function
Evidence codes: IEA electronic annotation

Combining with the opioid growth factor (OGF, met-enkephalin) and transmitting the signal across the nuclear membrane. Met-enkephalin is an endogenous opioid peptide that binds to opioid and opioid growth factor receptors, regulating tissue growth in a variety of cellular processes.

Genes annotated directly: enables, IEA (4):
- ogfrl1 (opioid growth factor receptor-like 1)
- ogfr1 (opioid growth factor receptor 1)
- ogfr (opioid growth factor receptor)
- ogfr2 (opioid growth factor receptor 2)

Identifier: GO:0140625
Synonyms: methionine enkephalin receptor activity
Parent terms: is a peptide receptor activity
